# dilated heart

Organism: Mus musculus (genes given as human orthologs)
Source: Harmonizome dataset MPO Gene-Phenotype Associations
Set type: phenotype
Association: gene-phenotype associations from phenotyping studies of knockout mice
Measurement: association by various assays depending on phenotype

stretched or widened aperture of the luminal spaces of the heart, usually with an increase in contained fluid (Mammalian Phenotype Ontology, MP_0004937)

Genes (148):
- SLC4A1 (solute carrier family 4 member 1 (Diego blood group))
- GYS1 (glycogen synthase 1)
- PDCD1 (programmed cell death 1)
- MYBPC3 (myosin binding protein C3)
- CSRP3 (cysteine and glycine rich protein 3)
- IL6 (interleukin 6)
- ADAM19 (ADAM metallopeptidase domain 19)
- ZFPM2 (zinc finger protein, FOG family member 2)
- TIMP3 (TIMP metallopeptidase inhibitor 3)
- ABCA5 (ATP binding cassette subfamily A member 5)
- ESR2 (estrogen receptor 2)
- HBEGF (heparin binding EGF like growth factor)
- FGF16 (fibroblast growth factor 16)
- MYH10 (myosin heavy chain 10)
- LMNA (lamin A/C)
- PTGER4 (prostaglandin E receptor 4)
- SRSF10 (serine and arginine rich splicing factor 10)
- PDGFB (platelet derived growth factor subunit B)
- G6PD (glucose-6-phosphate dehydrogenase)
- MYOZ2 (myozenin 2)
- PDLIM5 (PDZ and LIM domain 5)
- SRD5A3 (steroid 5 alpha-reductase 3)
- LIAS (lipoic acid synthetase)
- GATA4 (GATA binding protein 4)
- BAZ1B (bromodomain adjacent to zinc finger domain 1B)
- TGFB2 (transforming growth factor beta 2)
- SLC6A6 (solute carrier family 6 member 6)
- PAX3 (paired box 3)
- PDGFRB (platelet derived growth factor receptor beta)
- HEXIM1 (HEXIM P-TEFb complex subunit 1)
- CYP51A1 (cytochrome P450 family 51 subfamily A member 1)
- MCOLN1 (mucolipin TRP cation channel 1)
- HOXB4 (homeobox B4)
- OSR1 (odd-skipped related transcription factor 1)
- PDLIM3 (PDZ and LIM domain 3)
- NCF1 (neutrophil cytosolic factor 1)
- RB1CC1 (RB1 inducible coiled-coil 1)
- PAK4 (p21 (RAC1) activated kinase 4)
- TRIM54 (tripartite motif containing 54)
- ADIPOQ (adiponectin, C1Q and collagen domain containing)
- HSD17B7 (hydroxysteroid 17-beta dehydrogenase 7)
- SCN5A (sodium voltage-gated channel alpha subunit 5)
- SPTAN1 (spectrin alpha, non-erythrocytic 1)
- NRG1 (neuregulin 1)
- RXRA (retinoid X receptor alpha)
- WASL (WASP like actin nucleation promoting factor)
- NGF (nerve growth factor)
- FGFR1 (fibroblast growth factor receptor 1)
- SPEG (striated muscle enriched protein kinase)
- PIKFYVE (phosphoinositide kinase, FYVE-type zinc finger containing)
- NTRK3 (neurotrophic receptor tyrosine kinase 3)
- PTPN11 (protein tyrosine phosphatase non-receptor type 11)
- PNPLA2 (patatin like domain 2, triacylglycerol lipase)
- CTNNA3 (catenin alpha 3)
- MEF2A (myocyte enhancer factor 2A)
- IGHMBP2 (immunoglobulin mu DNA binding protein 2)
- ADRA2B (adrenoceptor alpha 2B)
- ATP2A2 (ATPase sarcoplasmic/endoplasmic reticulum Ca2+ transporting 2)
- ACE2 (angiotensin converting enzyme 2)
- SOD2 (superoxide dismutase 2)
- ACE (angiotensin I converting enzyme)
- OPA3 (outer mitochondrial membrane lipid metabolism regulator OPA3)
- COX7A1 (cytochrome c oxidase subunit 7A1)
- SEMA3A (semaphorin 3A)
- KRAS (KRas proto-oncogene, GTPase)
- ABI1 (abl interactor 1)
- NPRL3 (NPR3 like, GATOR1 complex subunit)
- ARID3B (AT-rich interaction domain 3B)
- LTBP4 (latent transforming growth factor beta binding protein 4)
- FGF9 (fibroblast growth factor 9)
- GRK2 (G protein-coupled receptor kinase 2)
- NPR1 (natriuretic peptide receptor 1)
- LAMA4 (laminin subunit alpha 4)
- EPHA3 (EPH receptor A3)
- LARGE1 (LARGE xylosyl- and glucuronyltransferase 1)
- ACKR3 (atypical chemokine receptor 3)
- LY6E (lymphocyte antigen 6 family member E)
- MYH6 (myosin heavy chain 6)
- MRTFA (myocardin related transcription factor A)
- SLCO2A1 (solute carrier organic anion transporter family member 2A1)
- MYL7 (myosin light chain 7)
- CAV3 (caveolin 3)
- PHC1 (polyhomeotic homolog 1)
- NOX4 (NADPH oxidase 4)
- TNNT2 (troponin T2, cardiac type)
- IGF2R (insulin like growth factor 2 receptor)
- FBN1 (fibrillin 1)
- ADGRG6 (adhesion G protein-coupled receptor G6)
- MYH11 (myosin heavy chain 11)
- AIFM1 (apoptosis inducing factor mitochondria associated 1)
- PPP1R13L (protein phosphatase 1 regulatory subunit 13 like)
- HAND2 (heart and neural crest derivatives expressed 2)
- HOXA3 (homeobox A3)
- MOSPD3 (motile sperm domain containing 3)
- TERC (telomerase RNA component)
- GAA (alpha glucosidase)
- POLG (DNA polymerase gamma, catalytic subunit)
- KLF15 (KLF transcription factor 15)
- YWHAQ (tyrosine 3-monooxygenase/tryptophan 5-monooxygenase activation protein theta)
- GJA5 (gap junction protein alpha 5)
- CAV1 (caveolin 1)
- TBX5 (T-box transcription factor 5)
- TTN (titin)
- SGCD (sarcoglycan delta)
- GAB1 (GRB2 associated binding protein 1)
- FBLN5 (fibulin 5)
- HAND1 (heart and neural crest derivatives expressed 1)
- FLNA (filamin A)
- EDN1 (endothelin 1)
- NOS3 (nitric oxide synthase 3)
- CRKL (CRK like proto-oncogene, adaptor protein)
- PLCE1 (phospholipase C epsilon 1)
- TH (tyrosine hydroxylase)
- NRP1 (neuropilin 1)
- MIR22 (microRNA 22)
- GJA1 (gap junction protein alpha 1)
- AGTR2 (angiotensin II receptor type 2)
- HDAC7 (histone deacetylase 7)
- MYL2 (myosin light chain 2)
- IRX4 (iroquois homeobox 4)
- CKMT2 (creatine kinase, mitochondrial 2)
- CRK (CRK proto-oncogene, adaptor protein)
- YWHAE (tyrosine 3-monooxygenase/tryptophan 5-monooxygenase activation protein epsilon)
- NOL3 (nucleolar protein 3)
- HEY2 (hes related family bHLH transcription factor with YRPW motif 2)
- DNM1L (dynamin 1L)
- ZMPSTE24 (zinc metallopeptidase STE24)
- HTR2B (5-hydroxytryptamine receptor 2B)
- VCAN (versican)
- ABL1 (ABL proto-oncogene 1, non-receptor tyrosine kinase)
- RAF1 (Raf-1 proto-oncogene, serine/threonine kinase)
- BCL6 (BCL6 transcription repressor)
- NKX2-5 (NK2 homeobox 5)
- MMP2 (matrix metallopeptidase 2)
- CSNK2A1 (casein kinase 2 alpha 1)
- JARID2 (jumonji and AT-rich interaction domain containing 2)
- TBX20 (T-box transcription factor 20)
- CHGA (chromogranin A)
- LDB3 (LIM domain binding 3)
- FKBP1A (FKBP prolyl isomerase 1A)
- UBP1 (upstream binding protein 1)
- FES (FES proto-oncogene, tyrosine kinase)
- HMOX1 (heme oxygenase 1)
- KIDINS220 (kinase D interacting substrate 220)
- DES (desmin)
- NTF3 (neurotrophin 3)
- SSR1 (signal sequence receptor subunit 1)
- SLC6A4 (solute carrier family 6 member 4)

Link: http://www.informatics.jax.org/searches/Phat.cgi?id=MP:0004937
